KIAA0930
Homo sapiens, Harmonizome dataset Pathway Commons Protein-Protein Interactions

KIAA0930.  (NCBI Entrez Gene Database, 23313)

Link: http://www.ncbi.nlm.nih.gov/gene/23313
Set type: interacting protein
Association: protein-protein associations from low-throughput or high-throughput protein-protein interaction data
Measurement: association by data aggregation

Genes (184):
ABLIM1, AGAP3, AMOT, AMPD2, APP, ARAF, ARHGEF2, ATAD3B, BAD, BAIAP2, BLTP3B, BRAF, BUB3, CAMKK1, CBL, CCDC6, CDC25C, CDC27, CDC42EP1, CDK16, CDK17, CDK18, CEP170, CEP170B, CLASP1,
CLASP2, CRTC2, CRTC3, CS, CYFIP2, CYLD, DDX6, DENND1A, DENND4A, DENND4C, DMTN, DOCK11, EDC3, EIF4B, EIF4E2, EPB41L3, EXO1, FARSA, FBXO45, FOXO3, GAPVD1, GARRE1, GIGYF1, GIGYF2, GRIP1,
GTSE1, HDAC4, HDAC5, HDAC7, HGS, IRS2, IRS4, IVNS1ABP, KCTD6, KEAP1, KIAA1671, KIF1B, KIF1C, KLC2, KLC4, KSR1, LARP1, LIMA1, LMO7, LUZP1, MAP2K1, MAP2K2, MAP3K2, MARK1, MARK2,
MARK3, MAST2, MPHOSPH9, MRE11, MTMR12, MTREX, MYCBP2, MYO6, NADK, NAV1, NCKAP1, NCKIPSD, NELFA, NELFB, NET1, NF1, NUP153, OSBPL10, OSBPL9, OTUD1, PAK4, PARP8, PFKFB2, PGAM5, PHLDB2,
PI4KB, PIK3C2A, PKN2, PKP2, PLEKHA5, PLEKHA7, POLR1A, POLR1B, POLR1C, POLR2E, PPFIA1, PPFIBP1, PPM1H, PPP2R5D, PTPN13, PTPN14, PUM1, R3HDM1, R3HDM2, RAB11FIP1, RAB11FIP2, RAD50, RAE1, RAF1, RALGPS2,
RAPGEF6, RASAL2, REEP4, RICTOR, RTKN, SACK1B, SAMD4A, SAMD4B, SEC61A1, SFN, SH3PXD2A, SH3RF1, SH3RF3, SHKBP1, SHROOM3, SIPA1L1, SIPA1L3, SORBS1, SORBS2, SPRYD3, SRGAP2, SSX2IP, STAM, STK3, TANC2,
TBC1D1, TBC1D22A, TBC1D22B, TBC1D4, TBC1D5, TCEAL1, TCEAL2, TCEAL4, TP53, TP53BP2, TPD52L1, TRIM32, TRIP12, TSC2, TTC28, UBC, USP11, USP4, USP54, USP7, USP8, VIPAS39, VPS33B, WNK1, XIAP,
YWHAB, YWHAE, YWHAG, YWHAH, YWHAQ, YWHAZ, ZCCHC8, ZFP36L2, ZNF24
